15757864-Table5a
Homo sapiens, Harmonizome dataset GeneSigDB Published Gene Signatures

Study: PMID:15757864
Link: http://genesigdb.org/genesigdb/signaturedetail.jsp?signatureId=15757864-Table5a
Set type: PubMedID
Association: gene-PubMedID associations by PubMedID of publication reporting gene signature
Measurement: association by data aggregation

Genes (41):
- SLC25A1 (solute carrier family 25 member 1)
- SNU13 (small nuclear ribonucleoprotein 13)
- HMGA1 (high mobility group AT-hook 1)
- SLC23A2 (solute carrier family 23 member 2)
- ST8SIA5 (ST8 alpha-N-acetyl-neuraminide alpha-2,8-sialyltransferase 5)
- UBR2 (ubiquitin protein ligase E3 component n-recognin 2)
- GRSF1 (G-rich RNA sequence binding factor 1)
- APPBP2 (amyloid beta precursor protein binding protein 2)
- SYNGR1 (synaptogyrin 1)
- RXRA (retinoid X receptor alpha)
- BNIP3 (BCL2 interacting protein 3)
- DDX17 (DEAD-box helicase 17)
- AHSA1 (activator of HSP90 ATPase activity 1)
- TSPYL4 (TSPY like 4)
- BAZ1B (bromodomain adjacent to zinc finger domain 1B)
- CLDND1 (claudin domain containing 1)
- DMTN (dematin actin binding protein)
- TSPOAP1 (TSPO associated protein 1)
- HADHB (hydroxyacyl-CoA dehydrogenase trifunctional multienzyme complex subunit beta)
- ITM2A (integral membrane protein 2A)
- LARS2 (leucyl-tRNA synthetase 2, mitochondrial)
- UBQLN2 (ubiquilin 2)
- HNRNPDL (heterogeneous nuclear ribonucleoprotein D like)
- SEC14L1 (SEC14 like lipid binding 1)
- TRIB2 (tribbles pseudokinase 2)
- MDC1 (mediator of DNA damage checkpoint 1)
- ETF1 (eukaryotic translation termination factor 1)
- GNA11 (G protein subunit alpha 11)
- GTF2I (general transcription factor IIi)
- WBP2 (WW domain binding protein 2)
- DCUN1D4 (defective in cullin neddylation 1 domain containing 4)
- UBE2I (ubiquitin conjugating enzyme E2 I)
- EIF3A (eukaryotic translation initiation factor 3 subunit A)
- CYLD (CYLD lysine 63 deubiquitinase)
- MYH10 (myosin heavy chain 10)
- HNRNPA0 (heterogeneous nuclear ribonucleoprotein A0)
- CCL2 (C-C motif chemokine ligand 2)
- PICK1 (protein interacting with PRKCA 1)
- ASS1 (argininosuccinate synthase 1)
- ZHX3 (zinc fingers and homeoboxes 3)
- ENC1 (ectodermal-neural cortex 1)
